postsynaptic neurotransmitter receptor cycle
Sus scrofa, Gene Ontology annotations

The process during which neurotransmitter receptors in the postsynaptic specialization membrane are recycled via the endosome. This cycle includes release from anchoring (trapping), diffusion in the synaptic membrane to the postsynaptic endocytic region, endocytosis, transport to the endosome, recycling in the endosome, transport back the synaptic membrane and subsequent trapping in the postsynaptic specialization membrane.

Identifier: GO:0099630
Parent terms: is a establishment of localization in cell; is a neurotransmitter receptor cycle
Aspect: biological process
Evidence codes: IBA biological aspect of ancestor

Genes annotated directly (3):
- NSG2 (neuronal vesicle trafficking associated 2): involved in, IBA
- NSG1 (neuronal vesicle trafficking associated 1): involved in, IBA
- CALY (calcyon neuron specific vesicular protein): involved in, IBA
